Organism: Homo sapiens
Source: ChEA3 tissue library, other lower GI
Content: genes co-expressed with the factor in samples of this tissue

Co-expressed genes (300):
RUNX1T1 HSPE1P8 VSNL1 GPX8 CTD-2535L24.2 RNF170 BP-21201H5.1 HHIPL1 GALNT17 FOXL2 TGIF2 KLF14 DACH2 PIF1 LGALS1 RPL31P2 RP11-72I18.1 SYDE1 RP11-216M21.8 RPL7P61 NNAT COPZ2 CH17-39B16.5 LACRT EFNA5
OSTCP6 RBFOX2 CTD-2571E19.3 CMTM3 STARD6 UNC93B3 FAM78B EBPL RP11-322E11.1 OR7E62P SOBP ZNF652P1 PCDHA1 RP11-220D10.1 SUMO2P20 RP11-736N17.11 TRO ANP32BP3 RCN1P1 NDRG3 GPR161 EID1 ELFN1 TMEM114 TERF2
GSPT2 RP11-829H16.2 RP5-966M1.4 SYT1 ARK2C MEIS1 EBF1 ATP8A2 SLC25A17 ZNF766 ZCCHC24 CST11 NHLH2 WASF1 VSTM4 PIP4K2B GSTA4 ZKSCAN5 GSG1L ZNF284 ADAMTS12 ASH2L NDUFAF4P1 ATP5F1AP2 CENPO
RP11-25H11.1 RPS4XP18 DSCAM FBXO17 RTL5 RP11-648O15.1 RPL36AP53 FAM163A PLAGL1 PCDHB7 SLC25A27 OTOG RP11-573D15.1 ECD ANKRD13B SAMD11 TTLL7 PCDHB14 OAF CTB-47B8.1 B4GALNT1 AC008810.1 AL135745.1 RPL23AP25 CCDC27
LIX1L RBFOX1 SKA2 MARVELD1 IGSF1 OR7E102P RHOT1P1 GLIPR2 GYPC SCG5 P3H2 SAMD11P1 MEX3A CNBD2 ARMCX2 LMO4 NDN HOXD8 ADAM23 LOC102724560 LDLRAD3 SHOX2 LHFPL6 SCN2A DSTYK
MOV10L1 HIC2 GVINP2 C1QTNF1 PNMA6A H3P44 HIC1 ANXA2P3 PRDM1 RP11-50D9.1 RPL7AP14 OR1X5P MAGED4B NACAP7 KIF5A STXBP1 RP11-213G2.5 EFEMP2 TLE4 RP11-141C7.3 RP11-371A22.1 ZNF746 SV2A FAM131B HOXA10
BOD1 TBC1D3P2 MDGA1 EBF4 FXYD6 VPS50 SLC38A11 PARM1 GDF11 CRMP1 NXN PRAMEF22 RP11-361M4.1 VWC2 ELAVL2 KRTAP24-1 FYN RPS6P21 CAMKK1 CDK2AP1 ZFRP1 AL356585.1 AL356585.2 CBX6 NRP1
RPL7L1P9 HOXA9 NR2F2 RP13-147D17.1 RASSF9 TCF7L2 HSPD1P1 ELAVL3 RPL23AP85 USP27X GCSH CTD-2576D5.3 RPS3P7 C1QTNF5 CHMP4BP1 POGLUT2 UNK JAM3 RPL23AP24 LSM3P3 CACNA1B PTGR3 RP11-579D7.8 TSHZ3 FKBP9
POLR3D WNT5B HEATR6 CPNE8 PLCD3 S1PR3 TBL1X CTD-2158P22.1 SCARA3 ASTN1 STX2 COL14A1 RBM46 ATP6V1G2 NR2F1 CTD-2186M15.1 PSMD5 PAK3 VN1R53P RPRD1B RP11-118F2.2 HLCS RP11-93L14.1 BLMH AC004556.1
PFN2 CTSC RPL31P49 TRAV38-2DV8 GRIA3 CASP2 EGFL6 OSBPL5 RP3-403A15.5 HYLS1 LSM11 AC013404.1 TBX2 RP11-501C14.9 CDIP1 RIMKLA HOXA3 SH3RF3 MAB21L1 PLAT REN KLK14 TRERF1 PDCD7 SMIM10
PSMA2P1 KCTD7 RPS6KB1 SNAP91 MAGEF1 DOK6 WNT4 BOLA2P2 KANK2 MAP7D3 PTH1R ADAMTS3 RP13-492C18.2 SNAP25 HOXD11 TPST1 SMARCA1 RBPJ LL0XNC01-116E7.5 BIN1 MARCKS MXRA8 RFTN1 LINC02693 ESPNL
FEZ1 KIF3C CYP21A2 ASCL1 SUGCT KARS1P2 SLC16A7 BHMT2 PLEKHA4 POLR1F FKBP7 PRPS2 DDX50P1 PCYOX1 HAND2 WT1 PRPS1 RSPO3 ELOVL4 NEIL3 PRDM8 CLEC2B TSPYL5 SEPTIN6 TMCC2

Transcription factor: HOXA5 (homeobox A5)
